# NAV2-AS2

Organism: Homo sapiens
Source: Enrichr library lncHUB lncRNA Co-Expression
Set type: genes whose expression correlates most with the named gene across public RNA-seq samples
Resource: https://amp.pharm.mssm.edu/lnchub/

Genes (100):
- ZC3H13 (zinc finger CCCH-type containing 13)
- MYO10 (myosin X)
- OCA2 (OCA2 melanosomal transmembrane protein)
- ARHGAP19-SLIT1 (ARHGAP19-SLIT1 readthrough (NMD candidate))
- AMBRA1 (autophagy and beclin 1 regulator 1)
- TSPAN10 (tetraspanin 10)
- TYR (tyrosinase)
- UBL3 (ubiquitin like 3)
- TGFBRAP1 (transforming growth factor beta receptor associated protein 1)
- TSGA13 (testis specific 13)
- SSH1 (slingshot protein phosphatase 1)
- TRPM1 (transient receptor potential cation channel subfamily M member 1)
- NRP2 (neuropilin 2)
- ZFYVE1 (zinc finger FYVE-type containing 1)
- CAPN3 (calpain 3)
- VAT1 (vesicle amine transport 1)
- TBC1D16 (TBC1 domain family member 16)
- ETV5 (ETS variant transcription factor 5)
- GPR161 (G protein-coupled receptor 161)
- NPHP4 (nephrocystin 4)
- TRIM32 (tripartite motif containing 32)
- MYH10 (myosin heavy chain 10)
- MYO5A (myosin VA)
- ZNF319 (zinc finger protein 319)
- ABL1 (ABL proto-oncogene 1, non-receptor tyrosine kinase)
- DENND2B (DENN domain containing 2B)
- CRTC3 (CREB regulated transcription coactivator 3)
- PAX3 (paired box 3)
- C22orf39 (chromosome 22 open reading frame 39)
- ZSCAN20 (zinc finger and SCAN domain containing 20)
- FER (FER tyrosine kinase)
- STK32A (serine/threonine kinase 32A)
- SAMD4A (sterile alpha motif domain containing 4A)
- LURAP1 (leucine rich adaptor protein 1)
- KIF13A (kinesin family member 13A)
- SLC45A2 (solute carrier family 45 member 2)
- SORT1 (sortilin 1)
- IP6K1 (inositol hexakisphosphate kinase 1)
- MPRIP (myosin phosphatase Rho interacting protein)
- ATP10A (ATPase phospholipid transporting 10A (putative))
- FMN1 (formin 1)
- SLC24A5 (solute carrier family 24 member 5)
- GPR137B (G protein-coupled receptor 137B)
- FBXO7 (F-box protein 7)
- CYTH3 (cytohesin 3)
- DYNC1H1 (dynein cytoplasmic 1 heavy chain 1)
- EPG5 (ectopic P-granules 5 autophagy tethering factor)
- SNX18 (sorting nexin 18)
- PRKAR1A (protein kinase cAMP-dependent type I regulatory subunit alpha)
- HARBI1 (harbinger transposase derived 1)
- DSTYK (dual serine/threonine and tyrosine protein kinase)
- ZFP91-CNTF (ZFP91-CNTF readthrough (NMD candidate))
- DOCK7 (dedicator of cytokinesis 7)
- GPR143 (G protein-coupled receptor 143)
- DIP2C (DIP2 acetate--CoA ligase C (putative))
- SNX1 (sorting nexin 1)
- TEAD1 (TEA domain transcription factor 1)
- TRAK2 (trafficking kinesin protein 2)
- ZC3H7B (zinc finger CCCH-type containing 7B)
- ST6GALNAC3 (ST6 N-acetylgalactosaminide alpha-2,6-sialyltransferase 3)
- NAV2 (neuron navigator 2)
- FYCO1 (FYVE and coiled-coil domain autophagy adaptor 1)
- VPS18 (VPS18 core subunit of CORVET and HOPS complexes)
- ZNF106 (zinc finger protein 106)
- TECPR2 (tectonin beta-propeller repeat containing 2)
- CDK2 (cyclin dependent kinase 2)
- ARHGEF11 (Rho guanine nucleotide exchange factor 11)
- RAB38 (RAB38, member RAS oncogene family)
- ADGRG1 (adhesion G protein-coupled receptor G1)
- HPS5 (HPS5 biogenesis of lysosomal organelles complex 2 subunit 2)
- PRKD3 (protein kinase D3)
- WDFY1 (WD repeat and FYVE domain containing 1)
- MYEF2 (myelin expression factor 2)
- CEP295NL (CEP295 N-terminal like)
- ZFYVE26 (zinc finger FYVE-type containing 26)
- CA14 (carbonic anhydrase 14)
- CABLES1 (Cdk5 and Abl enzyme substrate 1)
- IGF2R (insulin like growth factor 2 receptor)
- LCA5 (lebercilin LCA5)
- RAI1 (retinoic acid induced 1)
- ITGA9 (integrin subunit alpha 9)
- ERC1 (ELKS/RAB6-interacting/CAST family member 1)
- SPRING1 (SREBF pathway regulator in golgi 1)
- CLCN7 (Cl-/H+ antiporter 7)
- ANKFY1 (ankyrin repeat and FYVE domain containing 1)
- ITPKB (inositol-trisphosphate 3-kinase B)
- MITF (melanocyte inducing transcription factor)
- SOX10 (SRY-box transcription factor 10)
- PLXNC1 (plexin C1)
- PMEL (premelanosome protein)
- ABTB2 (ankyrin repeat and BTB domain containing 2)
- CHD4 (chromodomain helicase DNA binding protein 4)
- DOCK9 (dedicator of cytokinesis 9)
- SF3A1 (splicing factor 3a subunit 1)
- ATP1A1 (ATPase Na+/K+ transporting subunit alpha 1)
- MLANA (melan-A)
- CTNNB1 (catenin beta 1)
- SGCD (sarcoglycan delta)
- TANC1 (tetratricopeptide repeat, ankyrin repeat and coiled-coil containing 1)
- C10orf90 (chromosome 10 open reading frame 90)
